# Irgc1

Organism: Mus musculus
Source: miEAA, miRTarBase mature

microRNAs (2):
mmu-miR-1981-5p, mmu-miR-1971
